positive regulation of autophagy
Candida parapsilosis CDC317, Gene Ontology annotations

Any process that activates, maintains or increases the rate of autophagy. Autophagy is the process in which cells digest parts of their own cytoplasm.

Identifier: GO:0010508
Parent terms: is a positive regulation of catabolic process; is a regulation of autophagy
Regulates: positively regulates autophagy
Child terms with annotated genes: positive regulation of macroautophagy (2)
Aspect: biological process
Evidence codes: IEA electronic annotation

Genes annotated directly (3):
- ASC1 (40S ribosomal protein RACK1): acts upstream of or within, IEA
- GCN2 (serine/threonine-protein kinase): acts upstream of or within, IEA
- GCN1 (Gcn1p): acts upstream of or within, IEA

Further genes annotated to more specific terms (2):
PTC6 IRE1
